Organism: Mus musculus
Source: Gene Ontology annotations
Aspect: biological process
Evidence codes: IEA electronic annotation; ISO sequence orthology; ISS sequence or structural similarity

Genes annotated directly (6):
- Arf1 (ARF GTPase 1): involved in, ISO
- Arf5 (ARF GTPase 5): involved in, ISS; IEA; ISO
- Atp10b (ATPase, class V, type 10B): involved in, ISO
- Osbpl10 (oxysterol binding protein-like 10): involved in, IEA; ISO
- Osbpl11 (oxysterol binding protein-like 11): involved in, IEA; ISO
- Osbpl9 (oxysterol binding protein-like 9): involved in, IEA; ISO

Further genes annotated to more specific terms (12):
- Chmp4c (charged multivesicular body protein 4C)
- Rufy4 (RUN and FYVE domain containing 4)
- Chmp5 (charged multivesicular body protein 5)
- Chmp6 (charged multivesicular body protein 6)
- Chmp1b (charged multivesicular body protein 1B)
- Chmp7 (charged multivesicular body protein 7)
- Chmp4b (charged multivesicular body protein 4B)
- Chmp2a (charged multivesicular body protein 2A)
- Chmp3 (charged multivesicular body protein 3)
- Chmp2b (charged multivesicular body protein 2B)
- Chmp1a (charged multivesicular body protein 1A)
- Chmp1b2 (charged multivesicular body protein 1B2)

GO term: lysosomal membrane organization
A process that is carried out at the cellular level which results in the assembly, arrangement of constituent parts, or disassembly of a lysosomal membrane. A lysosomal membrane is the lipid bilayer surrounding the lysosome and separating its contents from the cell cytoplasm.
Identifier: GO:0097212
Synonyms: lysosomal membrane organisation; lysosome membrane organization
Parent terms: is a membrane organization; part of lysosome organization
Child terms with annotated genes: multivesicular body-lysosome fusion (12)
